Organism: Rattus norvegicus
Source: Rat Genome Database Pathway Ontology annotations
Evidence codes: IMP mutant phenotype; ISO sequence orthology; ISS sequence or structural similarity

Genes annotated directly (7):
- Boc (BOC cell adhesion associated, oncogene regulated): ISO PMID:18772397
- Gli3 (GLI family zinc finger 3): ISO PMID:18772397; ISS PMID:15328011
- Shh: ISO PMID:19506583
- Gli1 (GLI family zinc finger 1): ISO PMID:18772397; ISO PMID:21186299
- Lrp2 (LDL receptor related protein 2): ISO PMID:18772397
- Dhh: IMP PMID:11118005
- Smo (smoothened, frizzled class receptor): ISO PMID:9422511

Pathway: altered Hedgehog signaling pathway
A Hedgehog signaling pathway that deviates from what its normal course should be. Aberrant Hedgehog signaling pathway has been involved in a number of human cancers.
Identifier: PW:0000321
Parent terms: is a Hedgehog signaling pathway; is a altered signaling pathway pertinent to development
